# mitotic spindle pole

Organism: Canis lupus familiaris
Source: Gene Ontology annotations
Aspect: cellular component
Evidence codes: IBA biological aspect of ancestor; IEA electronic annotation

Either of the ends of a mitotic spindle, a spindle that forms as part of mitosis, where spindle microtubules are organized; usually contains a microtubule organizing center and accessory molecules, spindle microtubules and astral microtubules.

Genes annotated directly (3):
- IK (IK cytokine): colocalizes with, IEA
- EML1 (EMAP like 1): colocalizes with, IEA
- MAD1L1 (mitotic arrest deficient 1 like 1): colocalizes with, IEA

Genes annotated directly: located in, IEA (15):
ASPM CNTRL FAM161A GIT1 KATNA1 KATNBL1 KIF20B MAPKBP1 NSMCE1 PLK1 RMDN1 SMC1A SMC3 SPAG5 STAG2

Genes annotated directly: is active in, IBA | located in, IEA (7):
- RMDN2 (regulator of microtubule dynamics 2)
- NIN (ninein)
- MAP10 (microtubule associated protein 10)
- NUMA1 (nuclear mitotic apparatus protein 1)
- CDK5RAP2 (CDK5 regulatory subunit associated protein 2)
- SACK1D (scaffolding CK1 anchoring protein D)
- RMDN3 (regulator of microtubule dynamics 3)

Identifier: GO:0097431
Parent terms: is a spindle pole; part of mitotic spindle
